GO term: ABC-type maltose transporter activity
Species: Pseudomonas aeruginosa PAO1
Database: Gene Ontology annotations
Description: Enables the transfer of a solute or solutes from one side of a membrane to the other according to the reaction: ATP + H2O + maltose(out) = ADP + phosphate + maltose(in).
Identifier: GO:0015423
Synonyms: ABC-type maltose transporter; maltose ABC transporter
Parent terms: is a maltose transmembrane transporter activity; is a ABC-type oligosaccharide transporter activity
Aspect: molecular function
Evidence codes: IBA biological aspect of ancestor

Genes annotated directly (1):
- PA2341 (maltose ABC transporter ATP-binding protein): enables, IBA
